# Dosage-Sensitive Sex Reversal

Organism: Homo sapiens
Source: Harmonizome dataset DisGeNET Gene-Disease Associations
Set type: disease
Association: gene-disease associations curated from genetic association studies
Measurement: genetic association by data aggregation from genome-wide association and other genetic association studies

Genes (156):
ABCB1, AKR1B1, AKT1, AMH, ANGPTL4, ARG1, BCL2, BCL3, BMAL1, C3, CALCA, CASP1, CASP3, CAT, CBFA2T3, CBLIF, CCL11, CCL2, CD68, CDH1, CHRM3, CITED2, CLDN2, CLDN3, CLDN4,
CMA1, COL2A1, CRH, CRHR1, CTNNB1, CUX1, CXCL1, CYBB, CYP11A1, CYP11B1, CYP11B2, DECR1, DUSP10, EGFR, EGLN2, ENTPD1, ESR1, ESRRB, FCGR3A, FGL2, FLNB, GABPA, GAS6, GORASP1, GPR4,
GPX2, HGF, HLA-A, HLA-B, HLA-DRB1, HLTF, HM13, HP, HPSE, IDO1, IFNG, IGF2BP1, IL10, IL12B, IL17A, IL17F, IL18, IL1B, IL1RN, IL23A, IL25, IL6, IMMP1L, ITGA1, IVNS1ABP,
KLF5, LINC02210-CRHR1, LPIN1, MAPK3, MAPK8, MC2R, MEFV, MICB, MMP10, MMP3, MMP9, MPO, MPZ, MRTFA, MT-CO2, MT1A, MUC2, MYDGF, NFE2L2, NFKBIA, NLRP3, NOX1, NOX4, NQO1, NR0B1,
NR1I2, NR4A1, NR5A1, NR5A2, NTRK1, NXF1, OCLN, PBX1, PILRA, PLAU, PLCB4, PLCE1, PMP22, POMC, PTGS2, PTK2B, PTPN11, RBM45, RELA, RIPK3, RUNX1, RUNX2, S100A12, S100A8, S100A9,
SAT1, SCAF11, SEC14L2, SIRT1, SLC22A4, SLC3A2, SLC7A5, SOCS1, SOX9, STAR, STAT3, SYT1, TAP1, TAP2, TJP1, TLR2, TLR4, TLR6, TNF, TNFSF15, TPSAB1, TPSB2, TRPM8, TSPO, UCP2,
USO1, VDR, VEGFA, WNK1, ZBP1, ZNF281

Link: https://www.disgenet.org/browser/0/1/0/C1848296
